Organism: Schizosaccharomyces pombe
Source: Gene Ontology annotations
Aspect: biological process
Evidence codes: IBA biological aspect of ancestor

Genes annotated directly (1):
- atg15 (autophagy-associated lipase Atg15): involved in, IBA

GO term: phosphatidylserine catabolic process
The chemical reactions and pathways resulting in the breakdown of phosphatidylserines, any of a class of glycerophospholipids in which the phosphatidyl group is esterified to the hydroxyl group of L-serine.
Identifier: GO:0006660
Synonyms: phosphatidylserine breakdown; phosphatidylserine catabolism; phosphatidylserine degradation
Parent terms: is a phosphatidylserine metabolic process; is a modified amino acid catabolic process; is a glycerophospholipid catabolic process
